Disease: Weill-Marchesani syndrome
Species: Caenorhabditis elegans
Database: Alliance of Genome Resources disease annotations
Description: A syndrome characterized by short stature, brachycephaly and other facial abnormalities, brachydactyly, joint stiffness and distinctive ocular abnormalities.
Identifier: DOID:0050475
Synonyms: congenital mesodermal dysmorphodystrophies; congenital mesodermal dysmorphodystrophy; congenital mesodermal dystrophy; Marchesani Syndrome; Marchesani-Weill syndromes; spherophakia brachymorphia syndrome
Parent terms: is a autosomal genetic disease; is a syndrome; is a Hereditary Eye Diseases; is a Multiple Abnormalities; is a Dwarfism
Child terms with annotated genes: Weill-Marchesani syndrome 1 (1); Weill-Marchesani syndrome 2 (1); Weill-Marchesani syndrome 4 (1)
Evidence codes: IEA electronic annotation

Associated genes (2):
- adt-1 (A disintegrin and metalloproteinase with thrombospondin motifs adt-1;Peptidase M12B domain-containing protein): implicated via orthology, IEA based on Adamts10 (Mmu), Adamts17 (Mmu)
- mua-3 (Transmembrane cell adhesion receptor mua-3): implicated via orthology, IEA based on FBN1 (Hsa), Fbn1 (Mmu)

Further genes annotated to more specific terms (1):
- adt-3 (Peptidase M12B domain-containing protein)
